Transcription factor: BACH1 (BTB domain and CNC homolog 1)
Species: Homo sapiens
Database: ChEA3 tissue library, muscle
Content: genes co-expressed with the factor in samples of this tissue

Co-expressed genes (300):
RLIM, NUFIP2, TASOR2, ZNF451, CHD1, COG3, SMCHD1, ITCH, DNAJB14, PTEN, ZNF800, ZBTB21, OTULIN, RLF, RNF169, MON2, PHLDB2, SLC4A7, ATP11B, WDFY3, GLIS3, ZNF460, EBLN2, AFF4, FNDC3A,
PTAR1, RP11-384A12.1, BRAF, ATF2, GDAP2, PP2D1, ACAP2, TRPM7, RP11-3K24.3, SMC5, FHIP2A, STAM2, LIN7C, CDK17, FNDC3B, AKT3, SENP5, PSEN1, AHI1, SETX, WRN, AC016549.1, ARID4B, CDK13, MAP3K2,
ATF6, NPAT, AC092881.1, ZNF805, PDS5A, EOGT, ZNF841, THADA, MINDY2, THBS1, PIKFYVE, PTTG1P1, AQR, ATM, PARP8, TBC1D12, FCF1P5, ZZZ3, TGIF1, BBX, RAB3GAP2, RP11-437B10.1, ARHGAP5, DMXL2, RIC1,
VMP1, HIVEP1, RP11-473O4.1, SPATA13, DNAJC3, RP5-916O11.3, RP11-157L3.11, EVI5, ZNF148, RASA2, DMXL1, CCDC50, SPRED1, UHRF2, ATR, PDZD8, ERCC6L2, WASHC4, SP3, CTC-527H23.1, MAN1A2, SNTB2, PLEKHA3, GNA13, RP11-792A8.3,
TRPS1, ANKIB1, TRIO, NOTCH2NLA, RPL21P23, ZDHHC17, USP34, SMAD5, VIRMA, STK4, ASCC3, LRRC58, ABCA1, RP1-179N16.3, LEMD3, SKIL, SCLT1, GCNT7, FOSL2, RP11-589M4.4, ZNF484, SRPK2, SHOC1, UBE2W, RESF1,
WAPL, MIER1, ZBTB41, KDM5A, RP11-74D7.1, RAPGEF6, BDP1, RP11-420A21.1, FOXP1, PRICKLE2, PJA2, CSNK1G3, ARFGEF2, SPICE1, TGFBR1, ATP7A, AHR, AGFG1, MXD1, ZBED6, MKLN1, ANGPTL3, LRRTM2, RP11-274J7.3, RP11-351O1.4,
RO60, RUFY3, AFTPH, GNB4, RP1-261D10.1, ARRDC3, NBEAL1, CCNT1, ENAH, SLC2A13, BIRC6, PICALM, SLC30A6, UBXN7, KDM4C, AKAP10, ATP10D, RAB33B, PTBP3, ZNF644, SLC30A7, ZNF655, SGMS2, CTD-2036J7.1, WDR36,
RP11-170L3.4, CFAP97, FBXL2, CTDSPL2, PRKD3, G3BP1, NF1, DENND4A, CSNK1A1, ZNF292, POMK, BRD7P4, NFAT5, SMG1P3, ZCCHC7, SEL1L, ZNF417, TASOR, CBLB, RP11-632K20.7, LYST, RP11-272L13.4, PIK3C2A, GPR141, FER,
INTS6, PLSCR2, TBL1XR1, NBN, ZNF654, MIB1, ZNF12, RP11-712L6.8, INVS, EID3, AK3P5, SEC24A, SBF2, SLC41A2, IRAK3, NABP1, IQGAP1, UBE2CP3, SREK1, ZNF81, NBAS, RP1-37M3.8, CDC73, ZEB2, CASP4,
ITPR1, SHOC2, CPLANE1, DPYSL2, APPBP2, STK38L, RNF149, USP12, MIA3, SLC30A4, EIF4EP1, ESYT2, TMEM33, NAMPT, CREB1, BNIP2, AL109923.1, PCNX1, RP11-470B22.1, SNX14, SLC39A9, RELCH, GNAI3, ARFGEF1, ZNF277,
ZNF121, JMJD1C, PIM1, FDPSP3, RP11-114M5.1, DDX3X, UTP25, LGALS8, CRYZP1, CDC42BPA, SMIM18, RP11-474L11.5, DDX60L, GPR84, RP11-2H8.4, RPS20P31, BTAF1, USP3, RP11-801G16.2, MTCYBP23, RP11-925D8.3, MTND5P32, KLHL9, UIMC1, FERMT2,
SOCS4, ZNF587B, MTCO3P23, GNAQ, RP11-406H23.5, UBA6, CAND1, RP5-1042K10.12, DENND4C, BLZF2P, DOCK5, UGCG, MTND3P12, SUMO2P8, BTBD10, POLK, BAG5, ZSWIM6, AQP9, RP3-415N12.1, MCL1, GFPT1, SESTD1, POLI, CC2D2A
